# FLI1 (Fli-1 proto-oncogene, ETS transcription factor)

Organism: Homo sapiens
Source: ChEA3 tissue library, all tissues
Content: genes co-expressed with the factor in samples of this tissue

Co-expressed genes (300):
WIPF1, HCLS1, LST1, HLA-E, IKZF1, C11orf21, GPSM3, AKNA, SELPLG, CYTH4, EVI2B, ARHGAP45, BIN2, RIN3, FYB1, ARHGAP30, PLCB2, LCP1, GIMAP6, SELL, DOCK8, CD53, ARHGDIB, RASGRP2, DOCK2,
WAS, PTPRC, IL16, VSIR, RAC2, CORO1A, TXNIP, RIPOR2, PARVG, LSP1, MYO1F, ARHGAP25, MBNL1, PTPN6, RASSF5, TMC8, APBB1IP, FMNL1, LAPTM5, CARD8, CDC42SE1, ICAM3, SYK, SMAP2, FGD3,
ARRB2, SSH2, TAGAP, LIMD2, ARHGAP9, LYN, KLF2, NCF4, LCP2, GIMAP4, DPEP2, RCSD1, CD37, THEMIS2, PIK3CG, NCKAP1L, PIK3CD, ADGRE5, IL17RA, UNC13D, ACAP1, SIPA1, ATG16L2, CFP, RASAL3,
GIMAP8, JAML, P2RY13, LILRA1, DOK3, DEF6, SASH3, ARHGEF1, TMEM71, PRKCH, INPP5D, CSF2RB, PECAM1, CTSS, ARHGAP4, JAK3, FERMT3, ABTB1, GRK2, TBXAS1, TBC1D10C, RASGRP4, AOAH, FGR, TRAF3IP3,
SLC12A6, GMIP, SEPTIN6, CPPED1, CYTH1, MFNG, HLA-B, ARHGEF6, NCF2, PSTPIP1, NLRC5, NLRC3, RNF149, CLEC12A, SIRPB1, UBA7, TLR8, NFAM1, RPS6KA1, IRAK3, ARHGAP27, RGS14, SIRPB2, RNF166, BTN3A1,
TLR1, GIMAP1, ITGAL, MPEG1, LRRC25, RASSF2, FES, TNFRSF10C, NHSL2, RASSF3, MOB3A, NBEAL2, ADCY7, SUN2, TSPAN32, CCDC88B, IL6R, STAT6, PTK2B, STAT5B, FPR1, SH2D3C, LILRA2, CCND3, FPR2,
GMFG, STK38, VAV1, MNDA, NCF1B, GNAI2, MYO1G, ALOX5, TMEM154, TREML2, GRK6, GVINP1, MAP3K3, HCK, SHKBP1, C19orf38, ARPC1B, TMC6, ARAP1, FAM78A, BTK, VNN2, TGFB1, R3HDM4, FGL2,
ADAM8, IFITM2, KLF13, ETS1, ATP2A3, DOK2, STXBP2, LILRB3, HRH2, P2RX1, RBL2, NADK, PPP1R18, CXCR2, CD3E, HACD4, RGS19, SPN, MAX, CXCR1, CLEC7A, FRAT1, APOBR, BTN3A3, CEACAM3,
ANKRD13D, SCARF1, STX11, DAZAP2, DENND1C, CSK, ELF1, ITGAX, ITGA4, TSC22D3, PRAM1, HLA-C, ZDHHC18, DOCK11, IFI16, SPI1, LYL1, HLA-A, NFE2, DYSF, RP11-501C14.9, MSN, CTB-133G6.1, HSH2D, LRCH4,
IRF1, PSD4, S1PR4, ADGRE3, PTAFR, RAB37, GLT1D1, TIPE2, SORL1, PADI4, CASP8, STK4, EMB, TLR2, XPO6, STK10, NCF1, PVRIG, SNX20, PREX1, FCN1, JAK1, AC013264.1, DENND3, CELF2,
GCA, PLXNC1, B2M, MCL1, EFHD2, TLR4, KCNAB2, COTL1, TEP1, IL10RA, ICAM2, TRIM22, CASP4, NRROS, PTPN18, YPEL3, SIGLEC5, CD300LB, KCNE3, MYD88, VASP, PLEK, PPM1M, CCR3, TRANK1,
MXD1, SAMHD1, LAT2, NCOA4, TLN1, CCDC69, RASA3, TLR6, LGALS9, TRAV36DV7, FCGR3A, ADGRE2, PRKCD, CD93, AIF1, SP110, PBXIP1, RHOG, ITGAM, NOD2, SIGLEC14, TCIRG1, P2RY8, PTPRCAP, PROK2
